GO0008406 gonad development
Homo sapiens, miEAA, miRWalk GO mature

microRNAs (39):
hsa-miR-940, hsa-miR-31-5p, hsa-miR-124-3p, hsa-miR-103a-3p, hsa-miR-215-5p, hsa-miR-192-5p, hsa-miR-423-5p, hsa-miR-29a-3p, hsa-miR-149-5p, hsa-miR-877-3p, hsa-miR-21-5p, hsa-miR-335-5p, hsa-miR-26b-5p, hsa-miR-375-3p, hsa-miR-331-3p, hsa-miR-30b-5p, hsa-miR-204-5p, hsa-miR-744-5p, hsa-miR-193b-3p, hsa-mir-31, hsa-miR-324-5p, hsa-let-7e-5p, hsa-miR-338-3p, hsa-let-7c-5p, hsa-miR-320a-3p,
hsa-miR-212-3p, hsa-miR-125b-5p, hsa-miR-98-5p, hsa-miR-101-3p, hsa-miR-15a-5p, hsa-miR-374b-5p, hsa-miR-16-5p, hsa-let-7b-5p, hsa-miR-93-5p, hsa-miR-24-3p, hsa-miR-218-5p, hsa-miR-145-5p, hsa-miR-326, hsa-miR-196a-5p
